Lawsone
Homo sapiens, DSigDB

Evidence: ChEMBL activity

Targets (1):
- ALDH1A1 (aldehyde dehydrogenase 1 family member A1): Potency 15848.9 nM
